LINC01465 (Homo sapiens): relations recorded in curated interaction databases

LINC01465 interacts with VIRMA (BioGRID) [PMID 29507755].